Transcription factor: ZNF264 (zinc finger protein 264)
Species: Homo sapiens
Database: ChEA3, Enrichr query co-occurrence library
Content: the 300 genes that most often appear with the factor in gene lists submitted for enrichment analysis

Co-occurring genes (298):
NCOA3, EGR1, FEM1C, LCOR, LPP, SRCAP, TNRC6B, AAK1, NFAT5, ZNF460, NUFIP2, MELTF, TXNIP, MDM2, UBN2, CHD9, ZNF652, CTDSP2, PDPK1, AURKB, HHAT, IGF1R, THBS1, ZNF91, TRAF3,
TP53INP1, BTG2, CDK6, ZFHX3, SMG1, PXDN, CPEB4, KMT2A, AFF4, PHACTR4, LRIG1, FOXO3, ZBTB20, CHD6, SLC22A5, CBX5, SH3PXD2A, SOX4, NR3C1, TAOK1, CD44, POLR1G, MAPK1, GATAD2B, YOD1,
RPRD2, AGO2, HOOK2, HOOK3, VEGFA, MBNL1, TGFBR3, CCND2, BTG1, ZMAT3, FBXL20, JUN, KLF6, PLEKHA1, IRS2, ZNF417, ITPKB, AGO1, CYLD, KLF10, ZNF805, XIAP, BCL11B, PDE4D, EPHA4,
RSBN1, FOXP1, ZEB1, ITM2C, GFPT1, DDIT4, GNPDA1, PLAGL2, RHOB, YWHAZ, SLC38A2, ZNF507, RBFOX2, KLF7, CCNT2, PMAIP1, JARID2, PPP1R15B, SESN3, LDLR, BCL6, CDKN1A, AHNAK, NIBAN1, HIPK3,
KMT2C, FOSL2, BHLHE40, FOS, KIF1B, NFIC, MAP1B, TGOLN2, SLC7A5, MYC, SLC7A11, FOXO1, NFIB, PTPRF, ZKSCAN1, CFLAR, MXD1, SERPINB8, MDM4, ETS1, GARRE1, PAG1, EFNB2, AKAP11, IL6ST,
CAMSAP2, PHC3, BACH2, WDFY3, TNRC6A, MYO5A, BCL9L, ATM, DDR2, MCL1, MKNK2, ATXN1, DDX17, UHMK1, STK4, POLR1B, SESN2, MYLIP, KAT6B, GLS2, IGF2BP1, DICER1, TNPO1, RICTOR, APOL6,
ZNF431, PLPPR3, PTP4A1, ELK4, VCAN, ABI2, DCAF7, RNF44, SMAD7, KLF12, ARHGEF12, GDF15, DYRK2, SERTAD2, PURB, ANKRD12, DUSP5, CREBRF, VAV3, SLC2A3, DUSP12, BAZ2A, WNK1, RORA, KCTD12,
KLHL24, SOD2, MAVS, NBEA, BRWD1, SMAD2, BMPR2, VEZF1, KLHL28, SETD1B, HELZ, SOX9, PIK3R1, FOXN2, BCL2L11, PGM2L1, G3BP1, ZNF609, WSB1, CELSR1, SMAD4, DBT, AKAP13, CHSY1, KAT6A,
CD2AP, KDM6B, PRDM2, REST, FOXK1, TET3, ITPRIPL2, AKAP12, SLC26A2, H3-3B, PDLIM5, FBXW7, PHACTR2, ZNF644, FAM117B, CREB1, AKT3, PRNP, TNPO2, ARID5B, ZFP36L1, TRIO, MTDH, PHAX, ZNF148,
SOCS3, HECA, SBNO1, CCND1, INSR, DPYSL2, ITGB8, RREB1, RNF144B, EP300, H2BC5, GADD45B, INO80D, ZBTB10, FZD9, MECP2, IFIT3, LIFR, ARHGAP32, VPS13C, TUBB2A, DST, MGAT4A, CHD7, ARID1A,
MLXIP, CNOT6L, PPTC7, CREB5, DDX6, MAP3K9, PPARGC1B, ZNF708, ORAI2, SLC12A6, PIGU, GRK3, SNTB2, MINDY2, MARCKS, NDRG1, ZNF217, ASH1L, HSPA4L, ABHD2, UTRN, E2F3, CRKL, MAPK13, ARL4C,
ABCA1, HIP1, TMEM41B, DLEC1, SMIM29, STRN, NFIA, FOXN3, MAP3K1, SSR1, BRIP1, ZNF529, KMT2D, HDAC4, MACF1, MTF2, GOLGA3, NR2C2, SF3B3, AHR, TNFRSF10B, HSPA13, SPTBN1
